Relations of Homo sapiens SLC7A13 in MSigDB transcription factor motif sets, through Pathway Commons

SLC7A13 has its expression controlled by HNF1A.